Organism: Arabidopsis thaliana
Source: Gene Ontology annotations
Aspect: biological process
Evidence codes: IBA biological aspect of ancestor; IEA electronic annotation; IGI genetic interaction; IMP mutant phenotype

Genes annotated directly (15):
- NAC070 (NAC domain containing protein 70): acts upstream of or within, IMP PMID:20197506 | involved in, IMP PMID:20197506; IBA
- AUX1 (Transmembrane amino acid transporter family protein): acts upstream of or within, IMP PMID:19952011
- LAX3 (uncharacterized protein): acts upstream of or within, IGI with LAX2, AUX1, LAX1 PMID:19952011
- RPT2a (regulatory particle AAA-ATPase 2A): acts upstream of or within, IMP PMID:15073153
- HBT (CDC27 family protein): acts upstream of or within, IMP PMID:9425146
- AT1G65570 (Pectin lyase-like superfamily protein): acts upstream of or within, IMP PMID:27803060
- LAX1 (uncharacterized protein): acts upstream of or within, IGI with LAX3, LAX2, AUX1 PMID:19952011
- SMB (NAC (No Apical Meristem) domain transcriptional regulator superfamily protein): acts upstream of or within, IMP PMID:19081078; IMP PMID:27803060 | involved in, IMP PMID:20197506
- NAC015 (NAC domain containing protein 15): acts upstream of or within, IMP PMID:20197506 | involved in, IMP PMID:20197506; IBA
- NodGS (nodulin/glutamine synthase-like protein): acts upstream of or within, IMP PMID:21533644
- FEZ (NAC (No Apical Meristem) domain transcriptional regulator superfamily protein): acts upstream of or within, IMP PMID:19081078
- CR4 (crinkly4): acts upstream of or within, IMP PMID:18948541
- ARF16 (auxin response factor 16): acts upstream of or within, IGI with ARF10 PMID:16006581; IMP PMID:16006581 | involved in, IBA; IEA
- ARF10 (auxin response factor 10): acts upstream of or within, IGI with ARF16 PMID:16006581; IMP PMID:16006581 | involved in, IBA; IEA
- LAX2 (uncharacterized protein): acts upstream of or within, IGI with LAX3, AUX1, LAX1 PMID:19952011

GO term: root cap development
The process whose specific outcome is the progression of the root cap over time, from its formation to the mature structure. The root cap protects the root meristem from friction as the root grows through the soil. The cap is made up of a group of parenchyma cells which secrete a glycoprotein mucilage as a lubricant.
Identifier: GO:0048829
Parent terms: is a plant gross anatomical part developmental process; part of root development
